Organism: Homo sapiens
Source: Harmonizome dataset Roadmap Epigenomics Histone Modification Site Profiles (part 1 of 2)
Set type: histone modification site profile
Association: gene-histone modification site profile associations by modification of histone near gene in cell or tissue
Measurement: histone DNA-binding by ChIP-seq

Genes (5793):
AARD, AARS2, AARSD1, AASDH, AASDHPPT, ABCA11P, ABCA15P, ABCA3, ABCB4, ABCB7, ABCB8, ABCC1, ABCC3, ABCC4, ABCD4, ABHD1, ABHD11, ABHD12, ABHD12B, ABHD15, ABHD17C, ABHD18, ABHD3, ABHD6, ABL1,
ABL2, ABLIM2, ABO, ABR, ABRAXAS1, ABT1, ABTB2, ACAA1, ACAD10, ACADL, ACADSB, ACAN, ACAT2, ACER2, ACHE, ACIN1, ACO1, ACO2, ACOT1, ACOT12, ACOT4, ACOX2, ACP6, ACRBP, ACSF2,
ACSM3, ACSS2, ACTA2, ACTC1, ACTL6A, ACTL6B, ACTR10, ACTR2, ACTR3C, ACTR6, ACTR8, ACVR2B, ACYP1, ADA, ADAM15, ADAM17, ADAM32, ADAMTS12, ADAMTS14, ADAMTS16, ADAMTS18, ADAMTS20, ADAMTS3, ADAMTS6, ADAMTSL1,
ADAMTSL4, ADAP2, ADAR, ADARB2, ADAT1, ADAT2, ADCK1, ADCK5, ADCY2, ADCY6, ADCY8, ADGB, ADGRA2, ADGRD1, ADGRG6, ADGRL1, ADH5, ADHFE1, ADK, ADNP2, ADPRH, ADPRM, ADRA1D, ADRA2B, ADSL,
AFAP1L1, AFDN-DT, AFF1, AFG1L, AFG2B, AFG3L1P, AFG3L2, AFMID, AFTPH, AGAP3, AGBL2, AGBL3, AGBL4, AGBL5, AGGF1, AGMAT, AGMO, AGO2, AGO3, AGPAT5, AGTR1, AHCTF1, AHNAK2, AIDA, AIFM3,
AIG1, AIRE, AIRIM, AJUBA, AK2, AK7, AK8, AK9, AKAIN1, AKAP10, AKAP13, AKAP5, AKAP7, AKAP8, AKR1E2, AKR7A3, AKT1S1, AKTIP, ALAS1, ALDH18A1, ALDH1A2, ALDH1B1, ALDH1L1, ALDH5A1, ALG1,
ALG10, ALG10B, ALG12, ALG14, ALG2, ALG6, ALG8, ALKAL1, ALKBH1, ALKBH4, ALMS1, ALOX5, ALPK1, ALS2CL, ALX1, ALYREF, AMDHD1, AMMECR1L, AMZ1, AMZ2, ANAPC1, ANAPC11, ANAPC13, ANAPC15, ANAPC7,
ANGPTL1, ANGPTL5, ANK1, ANKDD1A, ANKEF1, ANKIB1, ANKRA2, ANKRD13D, ANKRD16, ANKRD18B, ANKRD18DP, ANKRD19P, ANKRD20A11P, ANKRD20A5P, ANKRD24, ANKRD26, ANKRD27, ANKRD28, ANKRD29, ANKRD30B, ANKRD31, ANKRD36, ANKRD36B, ANKRD39, ANKRD40,
ANKRD45, ANKRD49, ANKRD6, ANLN, ANO10, ANP32A-IT1, ANP32B, ANXA2, ANXA2R, ANXA3, ANXA4, ANXA5, ANXA7, AOPEP, AOX1, AP1AR, AP1S2, AP1S3, AP3B1, AP3M1, AP3S1, AP3S2, AP4B1, AP4E1, AP4M1,
AP4S1, AP5M1, AP5S1, AP5Z1, APAF1, APBA1, APBA3, APBB2, APBB3, APEX2, APH1B, APIP, APLF, APOB, APOBEC3B, APOBEC3C, APOBEC3F, APOBEC3G, APOL6, APOM, APOO, APOOL, APTX, AQP11, AQP3,
AQP4, AQP4-AS1, ARAP1, AREL1, ARFGAP1, ARFGEF1, ARFIP2, ARFRP1, ARG2, ARHGAP12, ARHGAP24, ARHGAP26, ARHGAP4, ARHGDIA, ARHGEF10L, ARHGEF18, ARHGEF28, ARHGEF3, ARHGEF40, ARHGEF7, ARID3A, ARID3B, ARID4B, ARID5B, ARIH1,
ARIH2, ARIH2OS, ARL1, ARL14EP, ARL16, ARL2, ARL2-SNX15, ARL3, ARL6IP4, ARL6IP6, ARL8A, ARMC10, ARMC3, ARMC5, ARMC8, ARMCX4, ARMH4, ARPC1B, ARPC4, ARPC4-TTLL3, ARPC5, ARPIN, ARPIN-AP3S2, ARRDC1-AS1, ARSI,
ART5, ARV1, AS3MT, ASAH2B, ASAP3, ASB1, ASB16, ASB7, ASB8, ASCC1, ASCC2, ASF1A, ASH1L, ASH2L, ASIC2, ASPHD1, ASPHD2, ASPM, ASXL1, ASXL2, ATAD1, ATAD2B, ATAD3A, ATAD5, ATE1,
ATF1, ATF2, ATF6B, ATG10, ATG101, ATG12, ATG13, ATG14, ATG16L2, ATG2A, ATG3, ATG4A, ATG4B, ATG4D, ATG9A, ATM, ATMIN, ATOH1, ATOSA, ATP23, ATP2C1, ATP2C2, ATP5F1A, ATP5MC2, ATP5MC3,
ATP5ME, ATP5MK, ATP5PB, ATP6AP2, ATP6V0D1, ATP6V1A, ATP6V1C2, ATP6V1D, ATP6V1G1, ATP7B, ATP8A1, ATP8B2, ATP8B3, ATRIP, ATRX, ATXN1L, ATXN3, AUNIP, AURKB, AURKC, AVEN, AVPR1B, AXDND1, AXIN1, B3GALNT2,
B3GALT5-AS1, B3GALT6, B3GNT5, B3GNT7, B4GALNT4, B4GALT2, BABAM2, BAD, BAG4, BAHD1, BAIAP2L1, BANF1, BAP1, BARD1, BASP1, BASP1-AS1, BATF2, BATF3, BBIP1, BBOF1, BBOX1, BBS1, BBS12, BBS4, BCAM,
BCAS2, BCAS3, BCCIP, BCHE, BCKDHA, BCKDHB, BCL2, BCL2L12, BCL6B, BCL7A, BCO1, BCRP2, BCS1L, BDKRB2, BDNF-AS, BEAN1, BECN1, BEND6, BET1, BET1L, BEX5, BHLHA9, BHMT2, BICC1, BICDL1,
BICRAL, BIK, BIRC5, BLM, BLMH, BLOC1S3, BLOC1S5, BLOC1S5-TXNDC5, BLTP2, BLTP3A, BLVRA, BLZF1, BMF, BMP2, BMP8A, BMP8B, BMPR1A, BMPR1B, BMS1, BMS1P4, BNC2, BNIP1, BOC, BOD1L1, BOLA1,
BOLA3, BOLA3-DT, BOLL, BOP1, BORA, BORCS7, BORCS7-ASMT, BORCS8, BORCS8-MEF2B, BPGM, BPHL, BPNT1, BRAP, BRCA1, BRCA2, BRCC3, BRD3, BRD4, BRD8, BRF2, BRIP1, BRIX1, BRME1, BRMS1L, BRPF1,
BRWD3, BSCL2, BST1, BST2, BTBD10, BTBD17, BTBD3, BTBD8, BTBD9, BTF3L4, BTG4, BTN2A2, BTN3A1, BTN3A2, BTN3A3, BUB1, BUB1B, BUD31, BYSL, BZW2, C10orf53, C10orf67, C11ORF48, C11orf65, C11orf71,
C11orf91, C12orf42, C12orf43, C12orf56, C12orf60, C12orf75, C14orf119, C14orf39, C14orf93, C15orf40, C16orf46, C16orf86, C16orf95, C17orf75, C19orf25, C1D, C1GALT1C1, C1orf159, C1orf174, C1orf220, C1orf53, C1orf54, C1orf74, C1QBP, C1QL1,
C1QTNF2, C1QTNF3, C1RL, C1RL-AS1, C20orf96, C21orf58, C21orf91, C22orf23, C2CD4C, C2orf42, C2orf69, C2orf80, C3, C3orf38, C3orf52, C3orf62, C3orf80, C4orf33, C4orf36, C4orf46, C5orf15, C5orf22, C5orf34, C5orf52, C5orf63,
C6orf118, C6orf132, C6orf52, C8G, C8orf33, C8orf48, C9orf163, CA13, CA14, CA3, CA5B, CA8, CABCOCO1, CABIN1, CABYR, CACFD1, CACHD1, CACNA1D, CACNA2D1, CACNG6, CACTIN-AS1, CAD, CAGE1, CALB1, CAMK1D,
CAMK2N2, CAMSAP1, CAMTA1, CAMTA2, CANX, CAP2, CAPN10, CAPN15, CAPN5, CAPRIN2, CAPZA1, CARD10, CARD19, CARD8-AS1, CARF, CARINH, CARM1, CARNS1, CARS2, CARTPT, CASC15, CASC3, CASK, CASKIN1, CASP2,
CASP4, CASP6, CASP8, CASP9, CAST, CASTOR1, CAT, CATSPERZ, CBFA2T2, CBLN1, CBX2, CBX3P2, CBY1, CC2D1A, CC2D2B, CCAR1, CCBE1, CCDC110, CCDC117, CCDC121, CCDC122, CCDC124, CCDC13, CCDC134, CCDC137,
CCDC138, CCDC14, CCDC144BP, CCDC149, CCDC15, CCDC150, CCDC152, CCDC157, CCDC163, CCDC167, CCDC169, CCDC169-SOHLH2, CCDC170, CCDC171, CCDC174, CCDC175, CCDC178, CCDC180, CCDC185, CCDC191, CCDC24, CCDC28B, CCDC38, CCDC39, CCDC43,
CCDC47, CCDC51, CCDC57, CCDC59, CCDC62, CCDC71, CCDC74A, CCDC74B, CCDC81, CCDC82, CCDC83, CCDC85B, CCDC88C, CCDC93, CCDC97, CCL2, CCN5, CCNA1, CCNA2, CCNB1, CCNB2, CCNC, CCNE1, CCNE2, CCNF,
CCNG2, CCNI2, CCNJ, CCNK, CCNP, CCNQ, CCNT2, CCNYL1, CCPG1, CCRL2, CCSER1, CCT5, CCT6A, CCT6A2P, CCT6A3P, CCT6B, CCT7, CCZ1, CCZ1B, CD109, CD164, CD24, CD274, CD276, CD2AP,
CD300A, CD320, CD40, CD44, CD46, CD83, CD8A, CD99L2, CD99P1, CDC123, CDC16, CDC20, CDC25A, CDC26, CDC27, CDC37, CDC37L1, CDC42BPB, CDC42EP5, CDC42SE1, CDC6, CDC7, CDCA4, CDCA7, CDCP1,
CDH1, CDH15, CDHR1, CDHR2, CDIN1, CDK1, CDK10, CDK11A, CDK11B, CDK16, CDK19, CDK2, CDK5RAP1, CDK5RAP2, CDK5RAP3, CDK8, CDKAL1, CDKL1, CDKL2, CDKL3, CDKN2B, CDKN2B-AS1, CDKN3, CDNF, CDO1,
CDPF1, CDT1, CDYL2, CEACAM1, CEBPZ, CECR7, CELF4, CELSR3, CENATAC, CENPA, CENPBD1P, CENPE, CENPF, CENPH, CENPL, CENPN, CENPO, CENPP, CENPQ, CENPU, CENPW, CEP112, CEP126, CEP131, CEP135,
CEP152, CEP162, CEP170, CEP19, CEP20, CEP250, CEP295, CEP41, CEP43, CEP44, CEP55, CEP63, CEP68, CEP76, CEP83, CEP85L, CEP89, CERKL, CERS5, CERS6, CERT1, CES1P1, CETN3, CETN4P, CFAP144,
CFAP206, CFAP20DC, CFAP221, CFAP251, CFAP263, CFAP276, CFAP300, CFAP36, CFAP410, CFAP418, CFAP43, CFAP44, CFAP47, CFAP57, CFAP58, CFAP61, CFAP65, CFAP69, CFAP70, CFAP73, CFAP74, CFAP90, CFAP91, CFAP95, CFDP1,
CFL1P1, CFLAR-AS1, CFTR, CGGBP1, CGNL1, CH25H, CHAC2, CHAD, CHAF1B, CHAMP1, CHCHD1, CHCHD3, CHCHD4, CHCHD5, CHCHD7, CHD8, CHEK1, CHFR, CHGB, CHIC1, CHKB, CHKB-CPT1B, CHLSN, CHM, CHMP1A,
CHMP1B, CHMP2B, CHMP4C, CHMP5, CHN1, CHP2, CHPF, CHRDL2, CHRNA5, CHRNA7, CHRNB4, CHST14, CHST6, CHST8, CHST9, CHTF18, CHTF8, CHUK, CHURC1, CHURC1-FNTB, CIAO2B, CIAO3, CIAPIN1, CIART, CIB2,
CIBAR1, CIBAR1-DT, CIDEA, CIDECP1, CILP2, CIMAP3, CIMIP2B, CIMIP5, CIMIP6, CIP2A, CIRSR, CISD2, CISD3, CIT, CITED1, CKAP2L, CKAP5, CKS2, CLASP1, CLBA1, CLCC1, CLCN2, CLCN5, CLDN1, CLDN12,
CLDN23, CLDN3, CLEC2L, CLEC3B, CLGN, CLHC1, CLIP1, CLMB, CLMN, CLMP, CLN3, CLN6, CLNS1A, CLOCK, CLP1, CLPB, CLPSL2, CLPTM1L, CLSPN, CLSTN2, CLUHP3, CLUL1, CLXN, CLYBL, CMAHP,
CMAS, CMBL, CMC1, CMC4, CMPK1, CMSS1, CMTM2, CMTM4, CMTM8, CMTR1, CNDP1, CNEP1R1, CNOT10, CNOT6L, CNOT7, CNOT9, CNPY1, CNPY4, CNST, CNTLN, CNTN6, COA4, COA5, COG1, COG3,
COG4, COG8, COL13A1, COL14A1, COL23A1, COL24A1, COL25A1, COL27A1, COL4A5, COL4A6, COL6A5, COL7A1, COLCA1, COLGALT1, COMMD1, COMMD10, COMMD2, COMMD3, COMMD3-BMI1, COMMD4, COMMD6, COMMD9, COPB1, COPB2, COPG1,
COPG2, COPS2, COPS3, COPS7A, COPS8, COPZ1, COPZ2, COQ2, COQ3, COQ5, COQ6, COQ9, CORO2A, COX15, COX16, COX19, COX4I1, COX5A, COX5B, COX6A2, COX7A2, COX7A2L, COXFA4L3, CPAMD8, CPAP,
CPEB1, CPEB3, CPLANE2, CPNE6, CPNE7, CPNE8, CPPED1, CPSF2, CPSF4, CPSF7, CPT1A, CPT1C, CPVL, CPXM1, CPXM2, CR1, CR1L, CR2, CRABP2, CRACR2A, CRADD, CRAT, CRBN, CREB1, CREB3,
CREB3L4, CREBRF, CRELD2, CREM, CRHBP, CRIP2, CRIP3, CRIPT, CRMA, CROT, CRPPA, CRTAP, CRTC1, CRYAB, CRYBB2P1, CRYBG1, CRYGD, CRYGN, CRYL1, CRYZ, CRYZL1, CSF2RA, CSGALNACT2, CSNK1G1, CSNK2A2,
CSPG4, CSTF1, CSTF2, CSTPP1, CT62, CTC1, CTDP1, CTDSPL, CTDSPL2, CTHRC1, CTNNA1, CTNND2, CTNS, CTR9, CTRL, CTSF, CTSO, CTTNBP2NL, CTU1, CTXN2, CUL1, CUL2, CUL4A, CUL7, CUTC,
CWC15, CWC27, CWF19L2, CXCL1, CXCL16, CXCL2, CXCL3, CXCL5, CXCL6, CXorf58, CYB561, CYB561A3, CYB561D2, CYB5A, CYB5B, CYB5D1, CYB5R1, CYB5R2, CYB5R5, CYBA, CYBC1, CYCS, CYFIP1, CYP1A1, CYP24A1,
CYP2J2, CYP2S1, CYP39A1, CYP46A1, CYP4F11, CYP4F24P, CYP4V2, CYP4X1, CYRIB, CYSTM1, CYTH1, CYTH2, D2HGDH, DACH2, DACT1, DACT2, DACT3, DAP, DAP3, DAPK2, DAPL1, DARS1, DARS2, DAW1, DBF4,
DBF4B, DBT, DBX2, DCAF1, DCAF10, DCAF12L2, DCAF13, DCAF17, DCAF4, DCAF6, DCAKD, DCBLD1, DCBLD2, DCDC1, DCHS1, DCLRE1A, DCLRE1B, DCP1B, DCP2, DCPH1, DCPS, DCTN3, DCTN4, DCTN5, DCTN6,
DCTPP1, DCUN1D1, DCUN1D2, DCUN1D3, DCXR, DDB2, DDHD2, DDI2, DDIT4L, DDN, DDO, DDOST, DDX1, DDX11, DDX11L2, DDX12P, DDX19A, DDX20, DDX21, DDX39A, DDX42, DDX49, DDX50, DDX51, DDX52,
DDX54, DDX55, DDX60, DDX60L, DEDD, DEF6, DEF8, DEGS1, DEGS2, DEK, DELE1, DEMA1, DENND10P1, DENND2C, DENND5A, DENND6A, DENND6B, DEPDC1, DEPDC1B, DERA, DERL2, DERL3, DESI1, DESI2, DET1,
DEUP1, DEXI, DGAT1, DGCR8, DGKA, DGKQ, DHDH, DHFR, DHFR2, DHODH, DHRS12, DHRS3, DHRS4, DHRS4L1, DHRS4L2, DHRS7, DHRS7B, DHTKD1, DHX29, DHX30, DHX35, DHX38, DHX40, DHX57, DIDO1,
DIMT1, DIPK1A, DIRAS1, DIRAS3, DIRC3, DIS3L, DISP1, DISP2, DKC1, DKFZP434A062, DKK1, DLAT, DLG2, DLG5, DLGAP5, DLK2, DLL1, DLL3, DLL4, DLX3, DMAC2, DMAC2L, DMAP1, DMGDH, DMRT2,
DNA2, DNAAF1, DNAAF10, DNAAF19, DNAAF3, DNAAF4-CCPG1, DNAAF8, DNAH10, DNAH11, DNAH12, DNAH14, DNAH8, DNAH9, DNAI3, DNAI4, DNAJB9, DNAJC10, DNAJC11, DNAJC21, DNAJC22, DNAJC24, DNAJC27, DNAJC27-AS1, DNAJC28, DNAJC4,
DNAJC9-AS1, DNASE1L1, DNLZ, DNM1L, DNM3OS, DNMT3A, DNPEP, DNPH1, DNTTIP1, DOC2A, DOCK1, DOCK3, DOCK7, DOCK8-AS1, DOCK9, DOK1, DOK6, DONSON, DOT1L, DPCD, DPH3, DPH5, DPH6, DPM1, DPY19L2,
DPY19L2P4, DPY19L3, DPY30, DPYD, DPYS, DPYSL5, DRAXIN, DRC1, DRC11, DRC2, DRC5, DRC7, DRD2, DRD5, DRG1, DROSHA, DSC3, DSCC1, DSG2, DSN1, DSP, DTD2, DTL, DTNB, DTNBP1,
DTWD1, DTWD2, DTX1, DTX3, DTX3L, DTYMK, DUOX1, DUS2, DUS3L, DUS4L, DUSP12, DUSP14, DUSP18, DUSP28, DUT, DYDC1, DYDC2, DYM, DYNC1LI2, DYNC2I2, DYNC2LI1, DYNLRB1, DYNLRB2, DYNLT2, DYNLT2B,
DYNLT3, DYNLT5, DYRK3, DYSF, DZIP1L, E2F1, E2F5, E2F7, EAF1, EAF2, EBF2, EBF3, EBF4, EBP, EBPL, ECD, ECE2, ECH1, ECHDC1, ECI1, ECI2, ECSIT, ECT2L, EDA, EDC3,
EDEM3, EEF1A1, EEF1AKMT1, EEF1AKMT2, EEF1AKMT3, EEF1E1, EEF1E1-BLOC1S5, EEF1G, EEF2KMT, EEFSEC, EFCAB10, EFCAB12, EFCAB13, EFCAB6, EFCAB7, EFEMP2, EFHC1, EFHC2, EFHD1, EFL1, EFNA4, EFNB3, EFS, EFTUD2, EGFEM1P,
EGFLAM, EGR3, EHHADH, EHMT1, EID2, EID3, EIF1AD, EIF1AY, EIF2AK2, EIF2B1, EIF2B2, EIF2B4, EIF2S3, EIF3D, EIF3E, EIF3F, EIF3G, EIF3I, EIF3J, EIF3K, EIF4E2, EIF4ENIF1, EIF5A2, EIF5B, EIF6,
ELAVL3, ELAVL4, ELL3, ELMO1, ELMOD2, ELMOD3, ELN, ELOF1, ELOVL1, ELOVL2, ELOVL3, ELP1, ELP2, ELP3, ELP4, ELP5, EMB, EMBP1, EMC1, EMC3, EMC4, EMC7, EMC8, EMD, EME2,
EMILIN2, EML1, EMSY, ENAH, ENDOV, ENGASE, ENHO, ENKD1, ENKUR, ENO4, ENOX2, ENPEP, ENPP1, ENPP2, ENPP4, ENPP5, ENSA, ENTPD2, ENTPD5, ENTPD7, ENTR1, ENTREP2, ENY2, EOGT, EP400,
EPB41, EPB41L3, EPB41L4A, EPC2, EPG5, EPHA6, EPHA8, EPHX2, EPHX3, EPM2A, EPS8L2, ERAL1, ERAP1, ERBB2, ERCC3, ERCC4, ERCC5, ERCC6, ERCC6L, ERCC6L2-AS1, ERCC8, ERG28, ERGIC3, ERH, ERI1,
ERI2, ERICH3, ERICH5, ERICH6, ERICH6B, ERLIN1, ERLN, ERMAP, ERMARD, ERMP1, ERN1, ERO1B, ERP29, ERP44, ERVK13-1, ERVMER34-1, ESCO1, ESPL1, ESR2, ESRP1, ESRP2, ESRRA, ESRRG, ESX1, ESYT2,
ETAA1, ETF1, ETFA, ETFB, ETFDH, EXD2, EXD3, EXO1, EXO5, EXOC2, EXOC3, EXOC3-AS1, EXOC5, EXOC7, EXOSC1, EXOSC2, EXOSC4, EXOSC5, EXOSC6, EXOSC7, EXOSC9, EXT2, EXTL2, EZH2, F2R,
F2RL1, F5, FAAP100, FABP5, FADS3, FAF1, FAF2, FAHD1, FAHD2A, FAHD2B, FAM110A, FAM110C, FAM111B, FAM135A, FAM149B1, FAM151B, FAM153CP, FAM156A, FAM161A, FAM161B, FAM162B, FAM163A, FAM168B, FAM174B, FAM181A-AS1,
FAM184A, FAM185A, FAM201A, FAM204A, FAM20A, FAM20B, FAM215A, FAM216A, FAM217B, FAM220A, FAM222B, FAM227B, FAM229B, FAM234A, FAM241B, FAM24B, FAM24B-CUZD1, FAM3A, FAM3B, FAM3C, FAM43A, FAM47E-STBD1, FAM50B, FAM53A, FAM66B,
FAM76A, FAM78B, FAM81A, FAM86C1P, FAM86EP, FAM86FP, FAM89A, FAM90A1, FAM91A1, FANCA, FANCD2, FANCI, FAP, FAR1, FARP1, FARS2, FASTK, FASTKD1, FASTKD3, FASTKD4, FAU, FBF1, FBL, FBLIM1, FBLL1,
FBN2, FBP1, FBXL12, FBXL13, FBXL18, FBXL19, FBXL20, FBXL21P, FBXL6, FBXL7, FBXO11, FBXO17, FBXO21, FBXO22, FBXO25, FBXO27, FBXO30, FBXO38, FBXO4, FBXO45, FBXO47, FBXO48, FBXO5, FBXO6, FBXW2,
FBXW4, FBXW8, FBXW9, FCF1, FCHSD1, FCHSD2, FCSK, FDX2, FDXACB1, FDXR, FEM1A, FEM1B, FEN1, FER1L5, FERD3L, FERMT3, FERRY3, FGD6, FGF10, FGF12, FGF22, FGGY, FHAD1, FHIP1B, FHIP2B,
FHIT, FHOD1, FHOD3, FIBCD1, FIBIN, FIG4, FIGLA, FIGNL1, FILIP1, FIS1, FKBP11, FKBP15, FKBP1B, FKBP9, FKTN, FLCN, FLJ16779, FLJ21408, FLJ30679, FLJ33534, FLJ36777, FLJ45079, FLOT2, FLT3, FLT3LG,
FLT4, FLVCR2, FLYWCH2, FMC1, FMN1, FMO4, FMO5, FMR1, FNBP1L, FNDC1, FNDC3A, FNDC4, FNTA, FOS, FOSL1, FOXA1, FOXB2, FOXI2, FOXN2, FOXP2, FOXP4, FOXRED1, FPGS, FPGT, FPGT-TNNI3K,
FRA10AC1, FRAS1, FRAT2, FREM3, FRG1BP, FRK, FRMD3, FRMD4B, FRMPD1, FRS3, FRYL, FSAF1, FSBP, FSIP2, FST, FSTL5, FTCDNL1, FTL, FTSJ1, FUBP3, FUT9, FUZ, FXYD1, FYCO1, FYTTD1,
FZD10, FZD4, FZD7, G0S2, GABPA, GABRA3, GABRG1, GADL1, GAK, GALC, GALE, GALK2, GALM, GALNT11, GALNT12, GALNT16, GALNT3, GALNT4, GALNT5, GALNT6, GALNTL6, GALR1, GAMT, GANC, GAPVD1,
GAR1, GARNL3, GARRE1, GARS1, GART, GAS1, GAS2L3, GAS6, GATA6, GATAD1, GATAD2A, GATB, GATC, GBA1LP, GBGT1, GBP4, GBX1, GCA, GCC1, GCC2, GCFC2, GCK, GCSH, GDAP1, GDAP2,
GDE1, GDF5, GDF7, GEMIN6, GEN1, GET1, GFER, GFM2, GFOD2, GFPT1, GFRA3, GFUS, GGACT, GGCX, GGH, GGN, GGPS1, GHITM, GHR, GHSR, GID8, GIMAP1, GIMAP1-GIMAP5, GIMAP2, GIN1,
GINM1, GINS2, GINS3, GINS4, GIPC1, GIPC2, GJA3, GJB2, GJC3, GK, GK5, GKAP1, GLB1L2, GLE1, GLI3, GLIPR1L1, GLP1R, GLRA1, GLRA2, GLRA3, GLRB, GLRX, GLRX5, GLT1D1, GLT8D1,
GLUD2, GMEB1, GMEB2, GMPPB, GMPR, GNAI3, GNAL, GNAS-AS1, GNB1, GNB4, GNG10, GNL2, GNL3, GNL3L, GNPAT, GNPDA1, GNS, GOLGA1, GOLGA2, GOLGA4, GOLGA5, GOLGB1, GOLT1A, GOLT1B, GON7,
GORAB, GOSR1, GPAM, GPAT3, GPAT4, GPATCH4, GPBP1L1, GPC2, GPD1, GPD1L, GPHRB, GPKOW, GPN1, GPN3, GPR107, GPR137C, GPR139, GPR150, GPR152, GPR153, GPR157, GPR161, GPR162, GPR25, GPR27,
GPR3, GPR35, GPR39, GPR52, GPR6, GPR63, GPR68, GPS1, GPSM1, GPX4, GRAMD1C, GRB14, GREB1L, GREM1, GREM2, GRHL1, GRHL2, GRIN2D, GRIP1, GRK4, GRK6, GRM5, GRM8, GRN, GRPEL1,
GRTP1, GRWD1, GSDMD, GSE1, GSS, GSTCD, GSTM5, GSTO2, GSTP1, GTF2E1, GTF2E2, GTF2F1, GTF2F2, GTF2H1, GTF2H2C, GTF2H2C_2, GTF2H3, GTF2H5, GTF3C2, GTF3C3, GTF3C6, GTPBP10, GTPBP4, GTSE1-DT, GUCD1,
GUCY1A1, GUCY2EP, GUF1, GUSBP1, GUSBP4, GUSBP5, GXYLT1, GYG2, GYS1, H1-10, H1-10-AS1, H2AC11, H2AC15, H2AC17, H2AC20, H2AC4, H2AC8, H2BC10, H2BC11, H2BC14, H2BC17, H2BC18, H2BC21, H2BC5, H2BC8,
H2BP1, H3C11, H3C6, H3C7, H4C3, HAAO, HABP4, HACD1, HACD2, HACD4, HACE1, HADHA, HADHB, HAGH, HAGHL, HAND1, HAP1, HAR1B, HARBI1, HARS1, HARS2, HASPIN, HAT1, HAUS4, HAUS5,
HBM, HBP1, HCAR1, HCCAT5, HCFC2, HCG11, HCG25, HCK, HCN2, HCRTR1, HDAC1, HDAC10, HDAC11, HDAC3, HDAC6, HDAC9, HDGFL3, HDHD2, HDIP1, HDLBP, HEATR1, HEATR5A, HEATR6, HEBP2, HECA,
HECTD1, HECW2, HELB, HELLS, HELZ, HELZ2, HENMT1, HERC3, HERC5, HERC6, HES1, HEXD, HEXIM1, HEXIM2, HFE, HFM1, HGS, HGSNAT, HHATL, HHIPL1, HIBADH, HIC1, HIGD1A, HIGD2A, HIGD2B,
HIKESHI, HILPDA, HIRA, HIVEP1, HJURP, HLA-DRB5, HLA-H, HLA-L, HLCS, HLX, HMCES, HMCN1, HMG20A, HMG20B, HMGA1P7, HMGA2, HMGB2, HMGB3, HMGCL, HMGCLL1, HMGN1, HMGN2, HMGN4, HMGXB4, HMMR,
HMSD, HMX1, HNRNPA1, HNRNPA1P10, HNRNPA3, HOMER3, HOMEZ, HOPX, HORMAD2, HOXB7, HPD, HPDL, HPGD, HPRT1, HPS5, HPSE, HRH1, HRH2, HRH3, HROB, HS2ST1, HS3ST3A1, HS3ST3B1, HSBP1L1, HSD11B1L,
HSD11B2, HSD17B12, HSD17B14, HSD17B7, HSD17B7P2, HSD3B7, HSD52, HSDL1, HSDL2, HSF1, HSPA12A, HSPA14, HSPA4, HSPA6, HSPB6, HSPBAP1, HSPG2, HTR1B, HTR6, HTR7, HTRA2, HTRA3, HTRA4, HTT-AS, HYDIN,
HYI, HYKK, HYPK, ICA1L, ICAM1, ICAM5, ICE1, ICMT, ICOSLG, IDH3A, IDH3B, IDH3G, IDI1, IDNK, IDUA, IFI27L2, IFI44, IFIT2, IFNGR2, IFNLR1, IFRD2, IFT20, IFT22, IFT25, IFT27,
IFT38, IFT52, IFT54, IFT56, IFT70A, IFT70B, IFT74, IFT80, IFT88, IGF2BP2, IGFBP1, IGFBP3, IGFBP6, IGFBPL1, IGHMBP2, IGSF9, IK, IKBKB, IKZF2, IKZF4, IKZF5, IL10RB, IL13RA1, IL15, IL17D,
IL17RC, IL18BP, IL27RA, IL4I1, IL6, IL7, ILF2, ILF3, IMMP1L, IMMP2L, IMPA1, IMPA2, IMPACT, IMPDH1, INAFM1, INAVA, ING3, ING4, ING5, INGX, INHBB, INKA2, INO80, INO80D, INPP4B,
INPP5A, INPP5J, INPPL1, INSR, INSYN1, INTS10, INTS12, INTS14, INTS15, INTS4, INTS5, INTS6, INTS7, INTS8, INVS, IPMK, IPO4, IPO7, IPPK, IQCB1, IQCJ, IQCJ-SCHIP1, IQGAP2, IQGAP3, IRAG1-AS1,
IRAK1, IRAK1BP1, IRAK2, IRAK3, IRAK4, IREB2, IRF1, IRF2, IRS4, ISCA2, ISG20, ISLR2, ISM1, ISM2, ISOC1, IST1, ISY1, ISY1-RAB43, ISYNA1, ITGA10, ITGA2, ITGA5, ITGB3, ITGB3BP, ITIH5,
ITM2A, ITPR1, ITPR3, ITSN1, ITSN2, IWS1, JAGN1, JAK3, JAZF1, JAZF1-AS1, JHY, JPH2, JPT2, JPX, JRKL, JUN, JUNB, KAAG1, KANK1, KAT6B, KAT7, KATNAL1, KATNAL2, KATNBL1, KBTBD2,
KBTBD3, KBTBD8, KCMF1, KCNA5, KCNC3, KCND1, KCND3, KCNE3, KCNH3, KCNH8, KCNIP1, KCNJ5, KCNJ8, KCNK2, KCNK5, KCNMA1, KCNQ4, KCNQ5, KCNS3, KCTD10, KCTD13, KCTD14, KCTD15, KCTD18, KCTD19,
KCTD20, KCTD5, KCTD9, KDELR3, KDF1, KDM4D, KDM5D, KDSR, KHK, KIAA0232, KIAA0513, KIAA1143, KIAA1217, KIAA1328, KIAA1586, KIAA1614, KICS2, KIF14, KIF15, KIF16B, KIF17, KIF18A, KIF18B, KIF19, KIF20A,
KIF20B, KIF23, KIF24, KIF27, KIF4A, KIF6, KIF9, KIRREL2, KIZ, KL, KLF10, KLF12, KLF3, KLHDC8A, KLHDC9, KLHL12, KLHL18, KLHL22, KLHL26, KLHL33, KLHL34, KLHL35, KLHL38, KLHL40, KLK10,
KLRG2, KMO, KMT2C, KMT5A, KMT5B, KMT5C, KNL1, KNOP1, KPNA2, KPNB1, KPTN, KRABD1, KRABD3, KRABD4, KRABD5, KRAS, KRIT1, KRT10-AS1, KRT19, KTN1, KTN1-AS1, KY, L2HGDH, L3MBTL1, LACC1,
LACTB, LACTB2, LAMA3, LAMA5, LAMB1, LAMC3, LAMTOR4, LANCL2, LARGE1, LARP1B, LARP6, LARS1, LARS2, LATS2, LAYN, LBX2, LCLAT1, LCOR, LDAF1, LDAH, LDLRAP1, LENG1, LENG8, LENG9, LEPROTL1,
LETM1, LETMD1, LGALSL, LGI1, LGI2, LHFPL1, LHFPL4, LHX2, LHX4, LIAS, LIF, LIG1, LIG3, LIMA1, LIMK2, LIMS1, LIMS2, LIN28B, LIN7C, LIN9, LINC00115, LINC00235, LINC00240, LINC00310, LINC00324,
LINC00336, LINC00339, LINC00460, LINC00466, LINC00467, LINC00482, LINC00486, LINC00526, LINC00574, LINC00612, LINC01550, LINC01558, LINC01630, LINC02908, LINC02913, LINC03042, LINGO3, LINS1, LIPA, LIPG, LIPT1, LIPT2, LLGL1, LLGL2, LLPH,
LMAN1, LMBR1, LMCD1, LMF1, LMF2, LMNTD2, LNP1, LNPK, LOC100128164, LOC100128288, LOC100128531, LOC100129361, LOC100129518, LOC100130298, LOC100130700, LOC100130872, LOC100131347, LOC100131496, LOC100131691, LOC100132352, LOC100132891, LOC100133091, LOC100134368, LOC100134868, LOC100190940,
LOC100268168, LOC100272217, LOC100287015, LOC100288069, LOC100288842, LOC100288846, LOC100288974, LOC100289230, LOC100289561, LOC100294362, LOC100379224, LOC100499484, LOC100499489, LOC100505622, LOC100505715, LOC100506083, LOC100506178, LOC100506368, LOC100506990, LOC100507053, LOC100507194, LOC100507250, LOC100507346, LOC100507501, LOC100507557,
LOC100630923, LOC100652768, LOC148709, LOC150935, LOC151484, LOC155060, LOC200726, LOC220729, LOC283194, LOC283683, LOC283922, LOC284798, LOC285074, LOC285626, LOC286189, LOC339803, LOC344967, LOC375196, LOC389033, LOC389247, LOC389332, LOC389705, LOC389765, LOC391322, LOC392232,
LOC399815, LOC400940, LOC439994, LOC440461, LOC441242, LOC441666, LOC442497, LOC554206, LOC642846, LOC642852, LOC643201, LOC643387, LOC643733, LOC644145, LOC644554, LOC645434, LOC645513, LOC646762, LOC647323, LOC648987, LOC650226, LOC652276, LOC653653, LOC654342, LOC728024,
LOC728084, LOC728323, LOC728392, LOC728739, LOC728743, LOC728819, LOC730101, LOC730102, LOC81691, LOXL3, LOXL4, LPAR2, LPAR3, LPAR4, LPCAT2, LPIN3, LPP, LPP-AS2, LPXN, LRBA, LRCH3, LRGUK, LRIF1, LRIG2, LRP10,
LRP12, LRP3, LRP6, LRPPRC, LRR1, LRRC23, LRRC28, LRRC3, LRRC34, LRRC36, LRRC40, LRRC41, LRRC45, LRRC46, LRRC49, LRRC55, LRRC59, LRRC61, LRRC75B, LRRFIP1, LRRIQ1, LRRIQ3, LRRK1, LRRN2, LRTOMT,
LRWD1, LSM3, LSM7, LSR, LTA4H, LTAP1, LTBP1, LTBP2, LTBR, LTO1, LTV1, LUZP2, LVRN, LXN, LY6S-AS1, LY86, LYAR, LYPD6B, LYPLA1, LYRM1, LYRM2, LYRM4, LYSET, LYSMD2, M6PR,
MAB21L1, MACROD1, MACROD2, MAD2L1, MAF1, MAFG-AS1, MAGED1, MAGEE2, MAGEL2, MAGI2, MAGOHB, MAIP1, MAK, MAK16, MAL, MALSU1, MALT1, MAML1, MAN1B1, MAN2A2, MAN2B2, MAN2C1, MANBA, MANBAL, MANEA,
MANEAL, MAOA, MAP1LC3C, MAP2K1, MAP3K12, MAP7D2, MAPK11, MAPK12, MAPK9, MAPKAP1, MAPKAPK5, MAPRE3, MARCHF10, MARCHF2, MARCHF5, MARCHF6, MARCHF8, MARCKSL1, MARK2P9, MARK4, MARVELD1, MARVELD2, MASP1, MAST1, MAST2,
MATCAP2, MATK, MATN3, MATR3, MAU2, MAVS, MAX, MBD1, MBD3, MBIP, MBLAC2, MBNL3, MBOAT1, MBOAT7, MBTPS1, MCC, MCEE, MCFD2, MCM10, MCM2, MCM3, MCM3AP, MCM4, MCM5, MCM8,
MCMBP, MCMDC2, MCPH1, MCRIP1, MCTP1, MCTS2, MDFI, MDGA1, MDGA2, MDH2, MDM2, ME2, MEAF6, MEAK7, MECR, MED1, MED11, MED12, MED12L, MED13L, MED16, MED18, MED20, MED23, MED29,
MED30, MED31, MED6, MED7, MEF2B, MEGF6, MEI1, MELK, MEOX2, MERTK, MESD, MESP2, METTL1, METTL13, METTL14, METTL15, METTL16, METTL18, METTL23, METTL25, METTL27, METTL2A, METTL2B, METTL6, MEX3B,
MFAP1, MFN1, MFN2, MFSD1, MFSD2A, MFSD2B, MGAT2, MGC72080, MGME1, MGMT, MGP, MIA3, MIB1, MIB2, MICAL1, MICALL1, MICALL2, MICOS10, MICOS10-NBL1, MICU2, MIEF1, MIEF2, MIEN1, MIER1, MIER3,
MIF4GD, MIGA2, MIIP, MIMS1, MIMT1, MINAR1, MIOS, MIPEP, MIPOL1, MIR1-1HG, MIR1181, MIR124-1, MIR125B2, MIR128-2, MIR1282, MIR137, MIR1470, MIR1539, MIR155HG, MIR17HG, MIR199A2, MIR210, MIR210HG, MIR2110, MIR219A2,
MIR219B, MIR23A, MIR24-2, MIR27A, MIR3147, MIR3150A, MIR3150B, MIR3180-4, MIR3184, MIR31HG, MIR320A, MIR34B, MIR3610, MIR3621, MIR3650, MIR3651, MIR3655, MIR3656, MIR3667HG, MIR423, MIR4429, MIR4449, MIR4466, MIR4479, MIR4482,
MIR4508, MIR4519, MIR4634, MIR4645, MIR4651, MIR4664, MIR4669, MIR4707, MIR4738, MIR4741, MIR4754, MIR4767, MIR4783, MIR497HG, MIR589, MIR611, MIR636, MIR648, MIR718, MIR760, MIR92B, MIRLET7I, MIS12, MIS18A, MIS18BP1,
MISO1, MITD1, MIX23, MIXL1, MKI67, MKKS, MLF1, MLKL, MLYCD, MMAA, MME, MMP15, MMP24, MMRN2, MMS22L, MMUT, MNAT1, MNS1, MNX1, MOAP1, MOB1A, MOB3A, MOB4, MOBP, MOCOS

Gene set: H3K4me3_Brain Mid Frontal Lobe
